Regulation of signaling by CBL
Homo sapiens, miEAA, miRPathDB Reactome mature

microRNAs (13):
hsa-miR-1255a, hsa-miR-1255b-5p, hsa-miR-126-3p, hsa-miR-195-5p, hsa-miR-203a-3p, hsa-miR-218-1-3p, hsa-miR-31-3p, hsa-miR-3678-3p, hsa-miR-424-5p, hsa-miR-4643, hsa-miR-497-5p, hsa-miR-541-5p, hsa-miR-6744-5p
